INSIG1
Homo sapiens, miEAA, miRTarBase mature

microRNAs (84):
hsa-miR-1-5p, hsa-miR-100-5p, hsa-miR-103a-3p, hsa-miR-106b-5p, hsa-miR-107, hsa-miR-10b-3p, hsa-miR-1267, hsa-miR-1323, hsa-miR-134-3p, hsa-miR-183-5p, hsa-miR-1913, hsa-miR-192-5p, hsa-miR-193b-3p, hsa-miR-2053, hsa-miR-20a-5p, hsa-miR-210-3p, hsa-miR-210-5p, hsa-miR-214-3p, hsa-miR-215-5p, hsa-miR-22-3p, hsa-miR-24-3p, hsa-miR-25-3p, hsa-miR-29a-3p, hsa-miR-29b-2-5p, hsa-miR-29b-3p,
hsa-miR-29c-3p, hsa-miR-300, hsa-miR-302a-5p, hsa-miR-3121-5p, hsa-miR-32-5p, hsa-miR-324-3p, hsa-miR-335-3p, hsa-miR-335-5p, hsa-miR-342-3p, hsa-miR-3619-5p, hsa-miR-3621, hsa-miR-363-3p, hsa-miR-3658, hsa-miR-367-3p, hsa-miR-379-3p, hsa-miR-381-3p, hsa-miR-4325, hsa-miR-4330, hsa-miR-4503, hsa-miR-4504, hsa-miR-4714-3p, hsa-miR-4725-5p, hsa-miR-4734, hsa-miR-4749-3p, hsa-miR-5007-3p,
hsa-miR-509-3p, hsa-miR-542-3p, hsa-miR-548a-3p, hsa-miR-548ar-3p, hsa-miR-548av-3p, hsa-miR-548az-3p, hsa-miR-548e-3p, hsa-miR-548f-3p, hsa-miR-548o-3p, hsa-miR-624-3p, hsa-miR-627-5p, hsa-miR-642a-3p, hsa-miR-642b-3p, hsa-miR-649, hsa-miR-6510-5p, hsa-miR-6516-3p, hsa-miR-6730-3p, hsa-miR-6748-5p, hsa-miR-6759-5p, hsa-miR-6768-5p, hsa-miR-6792-5p, hsa-miR-6793-5p, hsa-miR-6823-5p, hsa-miR-761, hsa-miR-767-5p,
hsa-miR-7703, hsa-miR-8068, hsa-miR-8073, hsa-miR-8081, hsa-miR-888-3p, hsa-miR-92a-3p, hsa-miR-92b-3p, hsa-miR-937-5p, hsa-miR-9500
